# endomembrane system

Organism: Drosophila melanogaster
Source: FlyBase phenotype annotations (phenotypic class, or the anatomical structure affected)

Genes whose perturbation gives this phenotype (1):
- Syx18 (Syntaxin 18): Syx18<ex6> PMID:17267557
